Organism: Saccharomyces cerevisiae
Source: YeastEnrichr library PPI Hubs BioGRID 2018
Set type: interaction partners of the named gene

Genes (81):
ACB1 AFR1 AMA1 ASC1 BCK2 BDF2 BEM2 CCR4 CDD1 CHA4 COS8 CYK3 DBF2 DHH1 DIG1 DIG2 ENT5 FIR1 GAC1 GCN5 GDS1 GIP2 GLC7 HAP2 HAP5
HRR25 HUA2 ISW1 KEL1 KEL2 KIN1 KIN2 LRG1 MHP1 MSE1 MTH1 NDC80 PCH2 PEA2 PEX12 PEX9 PIG1 PIG2 RAD53 REF2 RNQ1 ROY1 RPL13A RRP7 RTT106
SAP155 SCD5 SEN1 SNF1 SNZ2 SNZ3 SPR6 SSN8 SSZ1 STD1 SUR7 SWE1 TMN2 TOS3 TPK3 TVP15 TVP18 URE2 WHI3 WTM2 YAP6 YCK1 YER158C YIP3 YJR115W
YKR075C YLR108C YML131W YOR062C YPK2 ZUO1

Gene set: BUD14
